Organism: Macaca mulatta
Source: Gene Ontology annotations
Aspect: molecular function
Evidence codes: IBA biological aspect of ancestor; IEA electronic annotation

Genes annotated directly (1):
- GLUD1: enables, IEA; IBA

GO term: L-glutamate dehydrogenase (NAD+) activity
Catalysis of the reaction: L-glutamate + NAD+ + H2O = 2-oxoglutarate + NH4+ + NADH + H+.
Identifier: GO:0004352
Parent terms: is a L-glutamate dehydrogenase [NAD(P)+] activity
